# Gray Platelet Syndrome

Organism: Homo sapiens
Source: Enrichr library DisGeNET
Set type: genes associated with a disease
Resource: https://www.disgenet.org

Genes (19):
- PWAR1 (Prader Willi/Angelman region RNA 1)
- MYH9 (myosin heavy chain 9)
- GFI1B (growth factor independent 1B transcriptional repressor)
- MASTL (microtubule associated serine/threonine kinase like)
- KAT6B (lysine acetyltransferase 6B)
- NR1I2 (nuclear receptor subfamily 1 group I member 2)
- RABGGTA (Rab geranylgeranyltransferase subunit alpha)
- JTB (jumping translocation breakpoint)
- GP6 (glycoprotein VI platelet)
- GATA1 (GATA binding protein 1)
- FN1 (fibronectin 1)
- ANKRD26 (ankyrin repeat domain 26)
- CD36 (CD36 molecule (CD36 blood group))
- CD63 (CD63 molecule)
- SLC52A2 (solute carrier family 52 member 2)
- F2R (coagulation factor II thrombin receptor)
- HOXD13 (homeobox D13)
- NBEAL2 (neurobeachin like 2)
- PF4 (platelet factor 4)
